# limb digit 1

Organism: Mus musculus
Source: Alliance of Genome Resources curated wild-type expression
Aspect: anatomical structure

Genes expressed here (1):
- Hoxd13 (homeobox D13): (TS20, RNA in situ) PMID:23913823

Further genes annotated to more specific terms (238):
Gm5648, Serinc5, Gdf6, Thsd7a, Scrg1, Irs2, Trps1, Emp3, Lurap1l, Tcp11l2, Bcat1, Ssc5d, Foxc2, Tnc, Supt16, Nans, Slc38a6, Emx2, Sdc4, Plcg2, Pcsk6, Matn3, Col19a1, Evx2, Foxp4,
Tnmd, Foxp1, Hs6st2, Plcd1, Tmem97, Mir34b, Dkk3, Ier5l, Gale, Daam2, Grin2a, Pdzrn4, Itm2a, Hs3st3a1, Rian, Sox9, Slc26a2, Ihh, Thbd, Mia, Zfp469, Stard3nl, Thsd4, Nedd9, Lars1,
Dach1, Hand2, Ccn2, Runx2, Gstt3, Irx1, Rab28, Efnb1, Cspg4, Slc35e3, Wscd2, Itga11, Col15a1, Hes1, Papss2, Ntm, Cdh2, Runx1, Haus4, Ppargc1a, Nrk, Col9a3, Grin3a, Runx3, Ism1,
Matn1, Prickle1, Rasl11b, Slc29a1, Chad, Cthrc1, Zim1, Cytl1, Extl1, Fat3, Reep3, Esx1, Gli1, Sema6a, Mir292, Trmt10c, Cmtm5, Acvr1, Cnmd, Loxl3, Col9a1, Podn, Hmga2, Gli3, Sned1,
Unc5a, Foxq1, Zscan26, Pamr1, Sall1, Pdk1, Htra1, Col4a6, H2-T22, Bmp5, Has2, Itgb8, Zfhx3, Mmp8, Smagp, Pou3f3, Epha7, Disp1, Sorbs2, Fbln2, Rprm, Erg, Rara, Tns2, Adamts15,
P4ha3, Rhpn1, Atosa, Ccn3, Robo1, Hsd17b4, Hip1r, Creb5, Gpc4, Olfml2b, Pth1r, Fzd9, Asb4, Jdp2, Rarg, Eln, Slc27a1, Adam12, Col2a1, Kcnmb4, Zfp422, Osr1, Chst15, Fgfrl1, Tmc5,
Robo2, Gdf5, Slc44a1, Tgif2, Mtss2, Fmod, Rab11fip4, Pde8b, Jun, Por, Mllt3, Stxbp6, Pabir2, Angptl1, Man1a, Hoxa13, Flnb, Tgfbi, Scx, Zc3h7a, Six1, Mrps18c, Zc3h18, Egfr, Il16,
Kcnmb1, Fry, Mn1, Foxf2, Rimklb, Phf14, Clcn2, Enpp2, Sox4, Col8a1, Mir140, Dbx2, Mycl, Sema3d, Galnt5, Utrn, Fkbp9, Hs3st1, Btbd3, Crispld1, Stat3, Bcl9l, Tle2, Chrd, Serpine2,
Slc38a2, Paral1, Bmp3, Pcdh11x, Col27a1, Dlk1, Smoc1, Uhrf1, Tns3, Bnip3, Fibin, Camkv, Foxc1, Irx2, Nr2f2, Spats2l, Eme1, Sox8, Tox, Nog, Meox2, Cngb1, Cyp26b1, Foxp2, Abtb2,
Col9a2, Wnk4, Marchf2, Acot6, Kcnd2, Prrx1, Ptch1, Ncmap, Mef2c, Wwp2, Col10a1, Sec16b, Tcf7l2

Identifier: EMAPA:37285
Parent terms: is a limb digit
Child terms with annotated genes: forelimb digit 1 (75); hindlimb digit 1 (226)
